# Liddle syndrome 1

Organism: Homo sapiens
Source: GenCC gene-disease validity submissions

Genes (1):
- SCNN1B (sodium channel epithelial 1 subunit beta): definitive (autosomal dominant, Ambry Genetics); strong (autosomal dominant, Labcorp Genetics (formerly Invitae)) PMID:7777572 PMID:7954808; strong (autosomal dominant, PanelApp Australia)

Identifier: MONDO:0020607
